Set: translation elongation factor activity
Species: Homo sapiens
Database: Harmonizome dataset GO Molecular Function Annotations 2023
Description: Functions in chain elongation during polypeptide synthesis at the ribosome. (Gene Ontology, GO_0003746)
Link: http://amigo.geneontology.org/amigo/term/GO:0003746
Set type: molecular function
Association: gene-molecular function associations from curated gene annotations
Measurement: association by literature curation

Genes (15):
EEFSEC, GTPBP2, EEF1B2, EEF1A1P5, EEF1A1, EIF5AL1, EIF5A, TSFM, EEF1A2, GTPBP1, GFM2, EIF5A2, TUFM, GFM1, EEF2
